# postsynaptic intermediate filament cytoskeleton

Organism: Bos taurus
Source: Gene Ontology annotations
Aspect: cellular component
Evidence codes: IBA biological aspect of ancestor; IEA electronic annotation

The intermediate filament cytoskeleton that is part of a postsynapse.

Genes annotated directly (3):
- INA (internexin neuronal intermediate filament protein alpha): is active in, IBA
- NEFL (neurofilament light chain): is active in, IBA; IEA
- NEFM (neurofilament medium chain): is active in, IBA

Identifier: GO:0099160
Parent terms: is a intermediate filament cytoskeleton; is a postsynaptic cytoskeleton
